Relations of Homo sapiens PRMT5 in curated interaction databases, through Pathway Commons

PRMT5 interacts with ACACA (BioGRID) [PMID 35831314]; ACE2 (BioGRID) [PMID 36057605]; ACO2 (BioGRID) [PMID 27684187]; ACTL6A (BioGRID) [PMID 35831314]; ACTN4 (BioGRID) [PMID 30542119]; ACTR1A (BioGRID) [PMID 35831314]; ADRM1 (BioGRID) [PMID 35831314]; AGO1 (IntAct) [PMID 17932509]; AGO2 (IntAct) [PMID 17932509]; AGO3 (IntAct/BioGRID) [PMID 19167051]; AGO4 (IntAct/BioGRID) [PMID 19167051]; AGR2 (BioGRID) [PMID 30575818]; AGT (IntAct) [PMID 32814053]; AHCY (IntAct) [PMID 28877994]; AHSA1 (BioGRID) [PMID 26693507]; AIRIM (IntAct/BioGRID) [PMID 32296183]; AJUBA (BioGRID) [PMID 18347060]; ALKBH3 (BioGRID) [PMID 25944111]; ALYREF (BioGRID) [PMID 33961781]; ANKRD55 (BioGRID) [PMID 31620119]; APEX1 (BioGRID) [PMID 28986522]; ARFGEF1 (BioGRID) [PMID 35831314]; ARGLU1 (IntAct/BioGRID) [PMID 22365833]; ARHGAP24 (BioGRID) [PMID 36168627]; ARID1A (BioGRID) [PMID 35831314].
PRMT5 interacts with ARID1B (BioGRID) [PMID 21118156]; ARIH2 (BioGRID) [PMID 31253590]; ARRB1 (IntAct/BioGRID) [PMID 17620599]; ARRB2 (IntAct/BioGRID) [PMID 17620599]; ASH2L (BioGRID) [PMID 35831314]; ASXL2 (BioGRID) [PMID 36180891]; ATF1 (BioGRID) [PMID 29884807]; ATG16L1 (BioGRID) [PMID 30196744]; BAP1 (BioGRID) [PMID 35446349]; BCL2L14 (IntAct/BioGRID) [PMID 30833792]; BCL6 (BioGRID) [PMID 30082494]; BIRC3 (BioGRID) [PMID 30948266]; BRCA1 (BioGRID) [PMID 26831064]; BRD4 (BioGRID) [PMID 31239290, 32416067]; BRD7 (BioGRID) [PMID 35831314]; BRK1 (IntAct) [PMID 32814053]; BZW1 (BioGRID) [PMID 35831314]; C1QBP (BioGRID/HPRD) [PMID 14583623, 35831314]; C1orf115 (BioGRID) [PMID 33961781]; CACNB2 (IntAct/BioGRID) [PMID 32296183]; CALU (IntAct/BioGRID) [PMID 23455924]; CAPN1 (BIND/BioGRID/HPRD) [PMID 12358155]; CARM1 (BioGRID) [PMID 35046516]; CBX1 (HPRD) [PMID 17158748]; CBX5 (IntAct/HPRD) [PMID 17158748, 19498464].
PRMT5 interacts with CCAR2 (IntAct/BioGRID) [PMID 22365833, 32152128]; CCDC33 (IntAct/BioGRID) [PMID 28514442, 33961781]; CCND1 (BioGRID) [PMID 20951943]; CCNF (BioGRID) [PMID 33729478, 36114006]; CCT2 (IntAct) [PMID 32814053]; CDC37 (IntAct/BioGRID) [PMID 32296183]; CDCA5 (BioGRID) [PMID 31010829]; CDK19 (BioGRID) [PMID 23749998]; CDK4 (BioGRID) [PMID 20951943]; CDK5RAP2 (IntAct) [PMID 35709258]; CDK7 (BioGRID) [PMID 36042349]; CDK8 (BioGRID) [PMID 23749998]; CDYL2 (IntAct/BioGRID) [PMID 23455924]; CEP135 (IntAct) [PMID 35709258]; CEP192 (IntAct) [PMID 35709258]; CFLAR (BioGRID) [PMID 30736843]; CFTR (IntAct) [PMID 36012204]; CHTOP (BioGRID) [PMID 25284789, 33961781]; CIC (BioGRID) [PMID 29844126]; CIRBP (IntAct/BioGRID) [PMID 28514442, 33961781]; CLK1 (IntAct/BioGRID) [PMID 23455924]; CLK3 (IntAct/BioGRID) [PMID 23455924]; CLNS1A (IntAct/DIP/BioGRID/HPRD) [PMID 9556550, 11713266, 11756452, 18984161, 19234465, 19520849 and 5 more]; CMTR1 (BioGRID) [PMID 30320910]; COMT (IntAct) [PMID 32814053].
PRMT5 interacts with COPRS (IntAct/BioGRID) [PMID 18404153, 22193545, 33624332, 33961781]; COPS4 (BioGRID) [PMID 22863883]; COPS7A (BioGRID) [PMID 22863883]; CRY1 (IntAct/BioGRID) [PMID 23133559, 25756610]; CSNK1E (IntAct/BioGRID) [PMID 23455922]; CTBP1 (IntAct) [PMID 31041561]; CTDP1 (BIND/IntAct/DIP/BioGRID/HPRD) [PMID 15670829, 18562274, 35831314]; CTNNBL1 (BioGRID) [PMID 21385873]; CTPS1 (BioGRID) [PMID 26344197]; CTTN (IntAct) [PMID 28877994]; CUL3 (IntAct/BioGRID) [PMID 21145461, 35563538]; CUL4A (BioGRID) [PMID 22863883]; CUL4B (BioGRID) [PMID 24292684, 29846670, 34026424]; CUL7 (BioGRID) [PMID 24711643]; CYLD (BioGRID) [PMID 27591049]; DCAF4L2 (BioGRID) [PMID 27158335]; DCAF8 (BioGRID) [PMID 22863883]; DCLK1 (IntAct) [PMID 33376131]; DCTN2 (BioGRID) [PMID 35831314]; DCTN4 (BioGRID) [PMID 35831314]; DCTN5 (BioGRID) [PMID 35831314]; DDB1 (BioGRID) [PMID 29846670]; DDRGK1 (BioGRID) [PMID 32807901]; DDX20 (HPRD) [PMID 11713266]; DDX21 (HPRD) [PMID 17158748].
PRMT5 interacts with DDX3X (BioGRID) [PMID 34445801]; DEK (HPRD) [PMID 17158748]; DHX15 (DIP) [PMID 18562274]; DIO3 (BioGRID) [PMID 17709427]; DNAJA1 (BioGRID) [PMID 35831314]; DNAJA2 (BioGRID) [PMID 35831314]; DNMT3A (IntAct/DIP/BioGRID) [PMID 19234465]; DST (BioGRID) [PMID 22939629]; DUSP14 (BioGRID) [PMID 29920217]; DYNC1H1 (BioGRID) [PMID 26344197]; DYNLT1 (BioGRID) [PMID 28718761]; DYRK1A (BioGRID) [PMID 30773093]; E2F1 (BIND/IntAct) [PMID 12808131, 22327218]; EFTUD2 (BioGRID) [PMID 28515276]; EGLN3 (BioGRID) [PMID 26972000]; EHHADH (IntAct) [PMID 32296183]; EIF2S1 (BioGRID) [PMID 26344197]; EIF3F (BioGRID) [PMID 31527668]; EIF3H (BioGRID) [PMID 32269044]; EIF4A1 (BioGRID) [PMID 33020149]; EIF4A3 (IntAct/BioGRID) [PMID 23084401, 32296183]; ELK4 (IntAct/BioGRID) [PMID 31980649]; ELOA (IntAct/BioGRID) [PMID 32296183]; EMC4 (BioGRID) [PMID 27342126]; EML4 (BioGRID) [PMID 35831314].
PRMT5 interacts with EPB41L3 (IntAct/BioGRID) [PMID 24366813, 33961781]; EPHB6 (IntAct/BioGRID) [PMID 32296183]; ERCC3 (DIP) [PMID 18562274]; ERCC8 (BioGRID) [PMID 34581821]; ESR1 (IntAct/BioGRID) [PMID 31527615, 33731348]; ESR2 (IntAct/BioGRID) [PMID 21951318, 25604459, 29509190]; EWSR1 (BioGRID) [PMID 29884807]; EZH2 (IntAct/BioGRID) [PMID 23455924, 27634302, 33849069]; FAM47E (IntAct/BioGRID) [PMID 33376131]; FAM76B (IntAct/BioGRID) [PMID 23455924]; FARP2 (IntAct/BioGRID) [PMID 28514442, 33961781]; FBL (IntAct/BioGRID/HPRD) [PMID 14583623, 28514442, 33961781]; FBP1 (BioGRID) [PMID 32041737]; FBXO25 (BioGRID) [PMID 20473970]; FBXO6 (BioGRID) [PMID 22268729]; FHIP1A (IntAct) [PMID 34882091]; FLII (BioGRID) [PMID 35831314]; FMR1 (IntAct) [PMID 32525608]; FN1 (IntAct/BioGRID) [PMID 19738201]; FOS (IntAct) [PMID 32814053]; FOXK1 (BioGRID) [PMID 22863883]; FUS (BioGRID) [PMID 29884807]; FZR1 (BioGRID) [PMID 33306668]; G3BP1 (BioGRID) [PMID 26777405]; GABARAPL1 (IntAct) [PMID 20562859].
PRMT5 interacts with GAN (BioGRID) [PMID 26460568]; GANAB (BioGRID) [PMID 35831314]; GAPVD1 (BioGRID) [PMID 35831314]; GAR1 (IntAct/BioGRID) [PMID 26186194, 26496610, 28514442, 33961781]; GAS8 (IntAct/BioGRID) [PMID 32296183]; GATA3 (IntAct) [PMID 26028330]; GEMIN2 (HPRD) [PMID 11713266]; GEMIN4 (HPRD) [PMID 11713266]; GHET1 (BioGRID) [PMID 30988076]; GJA1 (BioGRID) [PMID 35391932]; GLI1 (BioGRID) [PMID 30675521]; GLIS3 (BioGRID) [PMID 26147758]; GOLGA4 (BioGRID) [PMID 35831314]; GRB2 (IntAct) [PMID 12577067, 32814053]; GRHL3 (IntAct/BioGRID) [PMID 23455924]; GSDME (BioGRID) [PMID 36411454]; GTF2B (DIP) [PMID 18562274]; GTF2F1 (DIP/BioGRID) [PMID 18562274, 35831314]; GTF2F2 (DIP) [PMID 18562274]; GTF2H1 (DIP) [PMID 18562274]; GTPBP2 (IntAct/BioGRID) [PMID 23455924]; H1-1 (HPRD) [PMID 17158748]; H1-2 (HPRD) [PMID 17158748]; H2AC20 (BioGRID) [PMID 15670829]; H2AC4 (BioGRID) [PMID 30082494, 35046516, 35149174].
PRMT5 interacts with H2AC8 (BioGRID) [PMID 30082494, 35046516, 35149174]; H2AX (HPRD) [PMID 17158748]; H2BC10 (HPRD) [PMID 17158748]; H2BC4 (HPRD) [PMID 17158748]; H2BC6 (HPRD) [PMID 17158748]; H2BC7 (HPRD) [PMID 17158748]; H2BC8 (HPRD) [PMID 17158748]; H3-3A (BioGRID/HPRD) [PMID 17158748, 35831314]; H3-3B (BioGRID/HPRD) [PMID 17158748, 35831314]; H3-4 (BioGRID) [PMID 25713080]; H3-5 (IntAct/BioGRID) [PMID 23455924]; H3C1 (BioGRID) [PMID 14559996, 15485929, 15670829, 22231400, 26527279, 35046516]; H3C10 (BioGRID) [PMID 14559996, 15485929, 15670829, 22231400, 26527279, 35046516]; H3C11 (BioGRID) [PMID 14559996, 15485929, 15670829, 22231400, 26527279, 35046516]; H3C12 (BioGRID) [PMID 14559996, 15485929, 15670829, 22231400, 26527279, 35046516]; H3C2 (BioGRID) [PMID 14559996, 15485929, 15670829, 22231400, 26527279, 35046516]; H3C3 (BioGRID) [PMID 14559996, 15485929, 15670829, 22231400, 26527279, 35046516]; H3C4 (BioGRID) [PMID 14559996, 15485929, 15670829, 22231400, 26527279, 35046516]; H3C6 (BioGRID) [PMID 14559996, 15485929, 15670829, 22231400, 26527279, 35046516]; H3C7 (BioGRID) [PMID 14559996, 15485929, 15670829, 22231400, 26527279, 35046516]; H3C8 (BioGRID) [PMID 14559996, 15485929, 15670829, 22231400, 26527279, 35046516]; H4C1 (IntAct/DIP/BioGRID) [PMID 14559996, 15485929, 15670829, 18404153, 20951943, 23071334 and 4 more]; H4C11 (IntAct/DIP/BioGRID) [PMID 14559996, 15485929, 15670829, 18404153, 20951943, 23071334 and 4 more]; H4C12 (IntAct/DIP/BioGRID) [PMID 14559996, 15485929, 15670829, 18404153, 20951943, 23071334 and 4 more]; H4C13 (IntAct/DIP/BioGRID) [PMID 14559996, 15485929, 15670829, 18404153, 20951943, 23071334 and 4 more].
PRMT5 interacts with H4C14 (IntAct/DIP/BioGRID) [PMID 14559996, 15485929, 15670829, 18404153, 20951943, 23071334 and 4 more]; H4C15 (IntAct/DIP/BioGRID) [PMID 14559996, 15485929, 15670829, 18404153, 20951943, 23071334 and 4 more]; H4C16 (IntAct/DIP/BioGRID) [PMID 14559996, 15485929, 15670829, 18404153, 20951943, 23071334 and 4 more]; H4C2 (IntAct/DIP/BioGRID) [PMID 14559996, 15485929, 15670829, 18404153, 20951943, 23071334 and 4 more]; H4C3 (IntAct/DIP/BioGRID) [PMID 14559996, 15485929, 15670829, 18404153, 20951943, 23071334 and 4 more]; H4C4 (IntAct/DIP/BioGRID) [PMID 14559996, 15485929, 15670829, 18404153, 20951943, 23071334 and 4 more]; H4C5 (IntAct/DIP/BioGRID) [PMID 14559996, 15485929, 15670829, 18404153, 20951943, 23071334 and 4 more]; H4C6 (IntAct/DIP/BioGRID) [PMID 14559996, 15485929, 15670829, 18404153, 20951943, 23071334 and 4 more]; H4C8 (IntAct/DIP/BioGRID) [PMID 14559996, 15485929, 15670829, 18404153, 20951943, 23071334 and 4 more]; H4C9 (IntAct/DIP/BioGRID) [PMID 14559996, 15485929, 15670829, 18404153, 20951943, 23071334 and 4 more]; HDAC1 (BioGRID/HPRD) [PMID 17158748, 35831314]; HDAC2 (BioGRID) [PMID 35831314]; HDAC3 (IntAct) [PMID 19032343]; HDAC5 (BioGRID) [PMID 21081666]; HDGF (BioGRID) [PMID 21907836]; HECW2 (BioGRID) [PMID 24163370]; HEXIM1 (BioGRID) [PMID 29845934]; HNF4A (BIND) [PMID 14988562]; HNRNPA1 (BioGRID) [PMID 35831314]; HNRNPH1 (BioGRID) [PMID 28977470, 35271311]; HNRNPU (BioGRID) [PMID 35831314]; HOOK1 (BioGRID) [PMID 35831314]; HOXA9 (IntAct/BioGRID) [PMID 22269951]; HOXC4 (IntAct/BioGRID) [PMID 23455924]; HRAS (BioGRID) [PMID 30442766].
PRMT5 interacts with HSF1 (IntAct) [PMID 32814053]; HSP90AA1 (BioGRID) [PMID 17409432]; HSPA5 (BioGRID) [PMID 35831314, 36042349]; HSPA6 (HPRD) [PMID 17158748]; HSPA8 (BioGRID) [PMID 25864199, 35831314]; HSPH1 (BioGRID) [PMID 35831314]; HTT (BioGRID) [PMID 25927346]; ID2 (BioGRID) [PMID 26735018]; IFI16 (BioGRID) [PMID 31665637]; IFT88 (IntAct) [PMID 27173435]; ILF3 (BioGRID) [PMID 21081503]; ING2 (BioGRID) [PMID 22689669]; ING5 (IntAct/BioGRID) [PMID 23455924]; INO80 (BioGRID) [PMID 33658435]; INSIG1 (BioGRID) [PMID 32322062]; INSIG2 (BioGRID) [PMID 32322062]; INTS1 (DIP) [PMID 18562274]; INTS10 (DIP) [PMID 18562274]; INTS12 (DIP) [PMID 18562274]; INTS2 (DIP) [PMID 18562274]; INTS6 (DIP) [PMID 18562274]; IPO4 (BioGRID) [PMID 35831314]; IRAK4 (IntAct/BioGRID) [PMID 32707033]; IVL (IntAct) [PMID 26763441]; JAK1 (BioGRID/HPRD) [PMID 10531356].
PRMT5 interacts with JAK2 (IntAct/BioGRID/HPRD) [PMID 10531356, 21316606]; JAK3 (BioGRID/HPRD) [PMID 10531356]; JUN (IntAct) [PMID 25609649]; KANK2 (IntAct/BioGRID) [PMID 32296183]; KAT6A (BioGRID) [PMID 36180891]; KCNJ5 (BioGRID) [PMID 10734105]; KHDRBS2 (BioGRID) [PMID 17643375]; KIF5B (BioGRID) [PMID 35831314]; KLF5 (BioGRID) [PMID 33972717]; KLKB1 (IntAct) [PMID 32814053]; KPNA2 (BioGRID) [PMID 35831314]; KRAS (BioGRID) [PMID 30442766]; LARP7 (BioGRID) [PMID 29845934]; LATS2 (IntAct/BioGRID) [PMID 32707033]; LDHAL6B (IntAct/BioGRID) [PMID 23455924]; LENG8 (IntAct/BioGRID) [PMID 23455924]; LGALS9 (BioGRID) [PMID 31995728]; LILRA3 (HPRD) [PMID 17158748]; LNX1 (IntAct/BioGRID) [PMID 32296183]; LPL (IntAct) [PMID 32814053]; LRPPRC (BioGRID) [PMID 35831314]; LRRFIP1 (BioGRID) [PMID 35831314]; LRRK2 (IntAct) [PMID 31046837]; LRWD1 (BioGRID) [PMID 31160578]; LSM11 (BioGRID) [PMID 16087681].
PRMT5 interacts with LSM2 (BioGRID) [PMID 29395067]; LSM4 (BioGRID) [PMID 27247266, 29395067, 33961781]; LSM6 (IntAct/BioGRID) [PMID 28514442, 33961781]; LTN1 (BioGRID) [PMID 29540532]; LUC7L (IntAct/BioGRID) [PMID 23455924]; MACROH2A1 (HPRD) [PMID 17158748]; MAGEB2 (IntAct/BioGRID) [PMID 23455924]; MAGOH (BioGRID) [PMID 23084401]; MAP2K7 (IntAct/BioGRID) [PMID 32707033]; MAP3K14 (IntAct/BioGRID) [PMID 30833792]; MAPT (IntAct) [PMID 35063084]; MAST1 (IntAct/BioGRID) [PMID 32707033]; MATR3 (BioGRID) [PMID 35831314]; MAU2 (BioGRID) [PMID 31010829]; MAX (BIND) [PMID 12808131]; MBD2 (BioGRID) [PMID 16428440, 16980624]; MBP (BioGRID/HPRD) [PMID 11152681]; MCM5 (BioGRID) [PMID 26344197]; MCM6 (BioGRID) [PMID 35831314]; MCRS1 (IntAct/BioGRID) [PMID 23455924]; MED17 (DIP) [PMID 18562274]; MED27 (DIP) [PMID 18562274]; MEF2D (BioGRID) [PMID 19188441]; METTL14 (BioGRID) [PMID 36597993]; METTL3 (IntAct/BioGRID) [PMID 29507755].
PRMT5 interacts with MTA1 (IntAct) [PMID 26028330]; MTA2 (BioGRID) [PMID 35831314]; MTF1 (BioGRID) [PMID 28416769]; MXI1 (BioGRID) [PMID 35149174]; MYC (BIND) [PMID 12808131]; MYEF2 (IntAct/BioGRID) [PMID 26496610]; MYH10 (BioGRID) [PMID 35831314]; MYH9 (BioGRID) [PMID 35831314]; MYOD1 (BioGRID) [PMID 19188441, 20195544]; MYOG (BioGRID) [PMID 19188441]; MYSM1 (BioGRID) [PMID 17707232]; NAPA (IntAct) [PMID 28877994]; NAPG (IntAct) [PMID 28877994]; NASP (BioGRID) [PMID 35831314]; NBN (BioGRID) [PMID 30179224]; NCAPD2 (BioGRID) [PMID 35831314]; NCAPG (BioGRID) [PMID 35831314]; NCAPH (BioGRID) [PMID 35831314]; NCBP1 (BioGRID) [PMID 26344197]; NCL (DIP/BioGRID) [PMID 17974993, 19234465, 21081503]; NCOR2 (BioGRID) [PMID 30082494]; NELFA (DIP) [PMID 18562274]; NELFB (DIP) [PMID 18562274]; NELFCD (IntAct/DIP/BioGRID) [PMID 18562274, 23455924]; NELFE (DIP) [PMID 18562274].
PRMT5 interacts with NFE4 (IntAct/DIP/BioGRID) [PMID 19234465, 22689669]; NIPBL (BioGRID) [PMID 31010829]; NONO (BioGRID) [PMID 34017080]; NR2C2 (BioGRID) [PMID 30463901]; NRAS (BioGRID) [PMID 30442766]; NSFL1C (BioGRID) [PMID 26344197]; NTAQ1 (IntAct/BioGRID) [PMID 32296183]; NTRK1 (BioGRID) [PMID 25921289]; NUDCD2 (IntAct/BioGRID) [PMID 23455924, 32665550]; OLA1 (IntAct/BioGRID/HPRD) [PMID 16169070]; OVOL2 (BioGRID) [PMID 35896951]; P4HA1 (BioGRID) [PMID 35831314]; PABPC1 (BioGRID) [PMID 35831314]; PAGE4 (BioGRID) [PMID 32698014]; PAN2 (BioGRID) [PMID 23398456]; PARP1 (HPRD) [PMID 17158748]; PAXIP1 (BioGRID) [PMID 17925232, 35831314]; PDCD4 (BioGRID) [PMID 26344197, 33020149]; PDGFRA (BioGRID) [PMID 30057274]; PDIA6 (BioGRID) [PMID 26344197, 35831314]; PHB1 (BioGRID) [PMID 27025967]; PHF1 (BioGRID) [PMID 29846670]; PHF10 (BioGRID) [PMID 35831314]; PHF14 (HPRD) [PMID 17158748]; PHGDH (IntAct) [PMID 28877994].
PRMT5 interacts with PHYHIP (IntAct/BioGRID/HPRD) [PMID 16169070]; PIAS4 (IntAct) [PMID 19779455]; PIH1D1 (BioGRID) [PMID 28515276]; PIK3C3 (BioGRID) [PMID 23569248]; PINK1 (BioGRID) [PMID 31300519]; PLEC (IntAct/BioGRID) [PMID 30021884]; PLEKHA4 (BioGRID) [PMID 31091453]; PLEKHA7 (IntAct) [PMID 28877994]; POLR2A (IntAct/DIP/BioGRID) [PMID 18562274, 26700805]; POLR2B (DIP/BioGRID) [PMID 18562274, 35831314]; POLR2C (IntAct/DIP/BioGRID) [PMID 18562274]; POLR2D (DIP) [PMID 18562274]; POLR2E (DIP) [PMID 18562274]; POLR2H (DIP) [PMID 18562274]; POLR2J (DIP) [PMID 18562274]; POU2F1 (BioGRID) [PMID 27465491]; PPIE (BioGRID) [PMID 27684187]; PPP1R14A (BioGRID) [PMID 33961781]; PPP2R1A (BioGRID) [PMID 35831314]; PPP2R2A (BioGRID) [PMID 35831314]; PPP4R3B (BioGRID) [PMID 35831314]; PRDM1 (BioGRID) [PMID 18992153, 22733990]; PRKCB (HPRD) [PMID 11278382]; PRKCD (HPRD) [PMID 10948194]; PRKN (BioGRID) [PMID 35256949, 35509820].
PRMT5 interacts with PRMT1 (BioGRID/HPRD) [PMID 14583623, 34728620, 35831314]; PRPF38A (IntAct/BioGRID) [PMID 23455924]; PRPF4 (BioGRID) [PMID 35831314]; PRR5 (IntAct) [PMID 17461779]; PSMA1 (BioGRID) [PMID 35831314]; PSMC2 (BioGRID) [PMID 35831314]; PSMC5 (BioGRID) [PMID 35831314]; PSMC6 (BioGRID) [PMID 35831314]; PSMD1 (BioGRID) [PMID 35831314]; PSMD11 (BioGRID) [PMID 35831314]; PSMD14 (BioGRID) [PMID 30745168]; PSMD2 (BioGRID) [PMID 35831314]; PSMD3 (BioGRID) [PMID 35831314]; PSMD6 (BioGRID) [PMID 35831314]; PTX3 (IntAct) [PMID 33376131]; PURB (BioGRID) [PMID 35831314]; RAB5A (IntAct/BioGRID) [PMID 31980649]; RAD1 (IntAct/BioGRID) [PMID 24981860]; RAN (HPRD) [PMID 17158748]; RANBP2 (BioGRID) [PMID 26658161]; RARA (DIP) [PMID 20133701]; RBBP4 (BioGRID) [PMID 35831314]; RBBP5 (BioGRID) [PMID 35831314]; RBBP7 (BioGRID) [PMID 35831314]; RBFOX1 (IntAct/BioGRID) [PMID 28514442, 33961781].
PRMT5 interacts with RBFOX2 (IntAct/BioGRID) [PMID 26186194, 28514442, 33961781]; RBM23 (IntAct/BioGRID) [PMID 22365833, 23455924]; RBM3 (IntAct/BioGRID) [PMID 28514442, 33961781]; RBM39 (BioGRID) [PMID 28302793]; RC3H1 (BioGRID) [PMID 30209976]; RC3H2 (BioGRID) [PMID 30209976]; RCC1 (HPRD) [PMID 17158748]; RECQL4 (BioGRID) [PMID 29229926]; RECQL5 (DIP) [PMID 18562274]; RELA (BioGRID) [PMID 23904475, 25704480, 30542119]; RHBDD1 (BioGRID) [PMID 26300397]; RIN3 (BioGRID) [PMID 32552912]; RIOK1 (IntAct/BioGRID) [PMID 21081503, 25852190, 29384474, 32707033, 33624332, 35271311]; RMND5A (BioGRID) [PMID 29911972]; RNF113A (BioGRID) [PMID 35819319]; RNF123 (BioGRID) [PMID 29676528]; RNF4 (BioGRID) [PMID 35622143]; RNF43 (BioGRID) [PMID 35676246]; RO60 (BioGRID) [PMID 35831314]; RORA (BioGRID) [PMID 36114756]; RPL10A (BioGRID) [PMID 35831314]; RPL15 (IntAct/BioGRID) [PMID 28514442]; RPL5 (BioGRID) [PMID 29547122]; RPN1 (IntAct) [PMID 28877994]; RPRD1B (IntAct) [PMID 28877994].
PRMT5 interacts with RPS11 (BioGRID) [PMID 35271311]; RPSA (IntAct) [PMID 28877994]; RRBP1 (IntAct) [PMID 28877994]; RRP12 (BioGRID) [PMID 26344197]; RSPRY1 (IntAct) [PMID 28877994]; RSRP1 (IntAct/BioGRID) [PMID 23455924]; RUFY1 (BioGRID) [PMID 36282215]; RUNX1 (BioGRID) [PMID 28533407]; RUVBL1 (BioGRID) [PMID 35831314]; SAFB (IntAct) [PMID 28877994]; SART1 (BioGRID) [PMID 35831314]; SBNO1 (BioGRID) [PMID 26344197]; SCN5A (IntAct) [PMID 23912080]; SDC4 (IntAct) [PMID 28877994]; SEC13 (IntAct) [PMID 28877994]; SEC23A (IntAct) [PMID 28877994]; SEC23B (IntAct) [PMID 28877994]; SEC24C (IntAct) [PMID 28877994]; SEH1L (IntAct) [PMID 28877994]; SEMA7A (IntAct) [PMID 28877994]; SEPHS1 (IntAct) [PMID 28877994]; SEPTIN2 (IntAct) [PMID 28877994]; SEPTIN7 (IntAct) [PMID 28877994]; SERPINH1 (IntAct) [PMID 28877994]; SET (IntAct) [PMID 28877994].
PRMT5 interacts with SETD1A (IntAct) [PMID 28877994]; SETX (IntAct/DIP) [PMID 26700805]; SF1 (IntAct) [PMID 28877994]; SF3A3 (IntAct/BioGRID) [PMID 22365833, 35365208]; SFPQ (IntAct/BioGRID) [PMID 28514442, 28877994]; SGF29 (IntAct) [PMID 28877994]; SGTA (IntAct) [PMID 28877994]; SH3GL1 (IntAct) [PMID 28877994]; SH3GLB2 (BioGRID) [PMID 35831314]; SH3KBP1 (IntAct) [PMID 28877994]; SHARPIN (BioGRID) [PMID 29227283]; SHC1 (BioGRID) [PMID 19380743]; SHKBP1 (IntAct) [PMID 28877994]; SIN3A (BioGRID) [PMID 14559996, 35831314]; SIPA1L3 (IntAct) [PMID 28877994]; SIRT6 (BioGRID) [PMID 24169447]; SIRT7 (BioGRID) [PMID 22586326, 32711345]; SKI (IntAct/BioGRID) [PMID 19032343]; SLBP (IntAct) [PMID 28877994]; SLC4A1AP (BioGRID) [PMID 35831314]; SLU7 (IntAct/BioGRID) [PMID 23455924]; SMAD2 (IntAct) [PMID 19032343]; SMAD3 (IntAct) [PMID 19032343]; SMAD4 (IntAct) [PMID 19032343]; SMARCA2 (BioGRID) [PMID 14559996, 35831314].
PRMT5 interacts with SMARCA4 (BioGRID) [PMID 14559996, 20951943, 35831314]; SMARCB1 (BioGRID) [PMID 14559996, 35831314]; SMARCC1 (BioGRID) [PMID 14559996, 35046516, 35831314]; SMARCC2 (BioGRID) [PMID 35831314]; SMARCD2 (BioGRID) [PMID 35831314]; SMARCE1 (BioGRID) [PMID 14559996, 35831314]; SMC2 (BioGRID) [PMID 35831314]; SMC4 (BioGRID) [PMID 35831314]; SMN1 (IntAct/DIP/BioGRID/HPRD) [PMID 11713266, 26700805, 28877994, 35271311]; SMN2 (IntAct/DIP/BioGRID/HPRD) [PMID 11713266, 26700805, 28877994, 35271311]; SMTN (IntAct) [PMID 28877994]; SMURF1 (BioGRID) [PMID 23184937]; SNAI1 (IntAct/BioGRID) [PMID 20389281, 29331416]; SNRNP70 (IntAct/BioGRID) [PMID 22365833, 28877994]; SNRPB (IntAct/BioGRID/HPRD) [PMID 11713266, 11720283, 17709427, 18984161, 33961781, 35271311 and 1 more]; SNRPD1 (IntAct/BioGRID/HPRD) [PMID 11713266, 18984161, 21081503, 35831314]; SNRPD2 (BioGRID) [PMID 35831314]; SNRPD3 (BioGRID/HPRD) [PMID 11713266, 33961781, 35831314]; SNRPE (IntAct/BioGRID) [PMID 28514442, 33961781, 35831314]; SNRPF (BioGRID) [PMID 35271311]; SNRPG (BioGRID) [PMID 33961781]; SNRPN (IntAct/BioGRID/HPRD) [PMID 11713266, 28514442, 33961781]; SNW1 (IntAct) [PMID 28877994]; SNX9 (IntAct) [PMID 28877994]; SORBS1 (IntAct) [PMID 28877994].
PRMT5 interacts with SORBS2 (IntAct) [PMID 28877994]; SPAG8 (IntAct/BioGRID) [PMID 23455924]; SPAG9 (BioGRID) [PMID 35831314]; SPDL1 (BioGRID) [PMID 30258100]; SPINT1 (IntAct) [PMID 28877994]; SPTAN1 (IntAct) [PMID 28877994]; SPTBN1 (IntAct) [PMID 28877994]; SQSTM1 (IntAct) [PMID 28877994]; SRC (IntAct) [PMID 28877994]; SREBF1 (BioGRID) [PMID 26759235]; SRGAP2 (IntAct) [PMID 20810653]; SRRM2 (IntAct) [PMID 28877994]; SRRT (IntAct) [PMID 28877994]; SSR1 (IntAct) [PMID 28877994]; SSTR1 (BioGRID/HPRD) [PMID 10734105]; ST7 (BioGRID) [PMID 24453002]; STOML2 (IntAct) [PMID 28877994]; STON2 (IntAct) [PMID 28877994]; STUB1 (IntAct/BioGRID) [PMID 26658161, 33376131, 35046516]; SUPT5H (IntAct/DIP/BioGRID/HPRD) [PMID 12718890, 18562274, 24981860]; SUPT6H (DIP) [PMID 18562274]; TAF1 (BIND) [PMID 12808131]; TCEA1 (DIP) [PMID 18562274]; TCF3 (BioGRID) [PMID 22354994]; TDP1 (BioGRID) [PMID 35705029].
PRMT5 interacts with TERF1 (BioGRID) [PMID 20811636]; TERF2 (BioGRID) [PMID 20811636]; TGM2 (BioGRID) [PMID 35831314]; TGOLN2 (BioGRID) [PMID 35696571]; TINAGL1 (IntAct/BioGRID) [PMID 26186194, 28514442, 33961781]; TLE4 (BioGRID) [PMID 22169276]; TNFRSF10A (IntAct/BioGRID) [PMID 30833792]; TOP1 (HPRD) [PMID 17158748]; TOP3B (BioGRID) [PMID 33961781]; TP53 (BioGRID) [PMID 25144556, 31570706, 32807901]; TPM3 (BioGRID) [PMID 35831314]; TRAF4 (BioGRID) [PMID 16969126, 25704480]; TRIB3 (IntAct/BioGRID) [PMID 23455924]; TRIM14 (BioGRID) [PMID 29053956]; TRIM21 (BioGRID) [PMID 26658161, 32023548]; TRIM33 (BioGRID) [PMID 36261009]; TRIM54 (IntAct/BioGRID) [PMID 31391242]; TRIM6 (BioGRID) [PMID 31992359]; TRIM67 (BioGRID) [PMID 36215168]; TRIP4 (BioGRID) [PMID 27684187]; TUBA1A (BioGRID/HPRD) [PMID 14583623, 35831314]; TUBB (HPRD) [PMID 14583623]; TYK2 (BioGRID/HPRD) [PMID 10531356]; U2AF2 (BioGRID) [PMID 35831314]; UBE2M (BioGRID) [PMID 28581483].
PRMT5 interacts with UBE2Q2 (BioGRID) [PMID 16300736]; UBE3A (BioGRID) [PMID 29263404]; UBL4A (BioGRID) [PMID 23246001]; UCK1 (BioGRID) [PMID 31938050]; UFL1 (BioGRID) [PMID 32807901]; UHRF1 (BioGRID) [PMID 26597461]; UNKL (BioGRID) [PMID 32460013]; UQCRC1 (IntAct) [PMID 32814053]; USP15 (BioGRID) [PMID 35831314]; VASP (BioGRID) [PMID 22863883]; VCAM1 (IntAct/BioGRID) [PMID 19738201, 22623428]; VCP (BioGRID) [PMID 22863883, 29540532]; VHL (IntAct) [PMID 32814053]; VIRMA (BioGRID) [PMID 29507755]; VTA1 (BioGRID) [PMID 35831314]; WAPL (BioGRID) [PMID 31010829]; WDR3 (BioGRID) [PMID 35271311]; WDR5 (BioGRID) [PMID 22689669, 35831314]; WDR77 (IntAct/DIP/BioGRID/HPRD) [PMID 11756452, 12972618, 17158748, 18404153, 18562274, 20951943 and 22 more]; WDR82 (BioGRID) [PMID 35831314]; WWOX (BioGRID) [PMID 24550385]; WWP2 (BioGRID) [PMID 25071155]; XRCC5 (HPRD) [PMID 17158748]; XRCC6 (HPRD) [PMID 17158748]; XRN2 (DIP) [PMID 26700805].
PRMT5 interacts with YAP1 (BioGRID) [PMID 30472188]; YWHAB (IntAct/BioGRID) [PMID 15324660, 36931259]; YWHAG (HPRD) [PMID 15324660]; YWHAQ (IntAct/HPRD) [PMID 15324660]; YWHAZ (IntAct/BioGRID) [PMID 15324660, 23455924]; ZBTB18 (IntAct) [PMID 35800763]; ZDHHC17 (IntAct/BioGRID) [PMID 24705354]; ZFP36L2 (BioGRID) [PMID 29449217]; ZMYND19 (IntAct/BioGRID) [PMID 32296183]; ZNF2 (IntAct/BioGRID) [PMID 23455924]; ZNF224 (BioGRID) [PMID 19741270]; ZNF326 (BioGRID) [PMID 28977470]; ZNF436 (IntAct/BioGRID) [PMID 23455924]; ZNF598 (BioGRID) [PMID 28685749]; ZRANB1 (BioGRID) [PMID 35944360]; ZUP1 (IntAct/BioGRID) [PMID 23455924].
PRMT5 is in a complex with ACTL6A (CORUM) [PMID 11238380, 14559996, 21447565]; AJUBA (CORUM) [PMID 18347060]; ARID1A (CORUM) [PMID 11238380, 14559996, 21447565]; BRD7 (CORUM) [PMID 21447565]; C1QBP (CORUM) [PMID 14583623]; CAPG (CORUM) [PMID 29721098]; CBFB (CORUM) [PMID 22193545]; CHTOP (CORUM) [PMID 25284789]; CLNS1A (IntAct/CORUM) [PMID 11713266, 11756452, 12972618, 14681455, 21081503, 34358446]; COPRS (IntAct/CORUM) [PMID 14681455, 18404153, 21081503, 22193545, 33624332, 34358446]; CTDP1 (CORUM) [PMID 12560496, 15670829]; DDX20 (CORUM) [PMID 11713266]; ERH (CORUM) [PMID 12560496, 15670829, 25284789]; FBL (CORUM) [PMID 14583623]; GEMIN2 (CORUM) [PMID 11713266]; GEMIN4 (CORUM) [PMID 11713266]; GTF2F1 (CORUM) [PMID 12560496, 15670829]; HDAC1 (CORUM) [PMID 11238380]; HDAC2 (CORUM) [PMID 11238380, 14559996]; PAG1 (CORUM) [PMID 21447565]; PHF10 (CORUM) [PMID 21447565]; POLR2B (CORUM) [PMID 12560496, 15670829]; PRMT1 (CORUM) [PMID 14583623, 25284789]; RBBP4 (CORUM) [PMID 11238380]; RIOK1 (IntAct) [PMID 14681455, 21081503, 34358446].
PRMT5 is in a complex with RUNX1 (CORUM) [PMID 22193545]; SIN3A (CORUM) [PMID 11238380, 14559996]; SMARCA2 (CORUM) [PMID 11238380, 14559996, 21447565]; SMARCA4 (CORUM) [PMID 11238380, 14559996, 21447565]; SMARCB1 (CORUM) [PMID 11238380, 14559996]; SMARCC1 (CORUM) [PMID 11238380, 14559996, 21447565]; SMARCC2 (CORUM) [PMID 11238380, 14559996, 21447565]; SMARCD1 (CORUM) [PMID 11238380, 14559996, 21447565]; SMARCD2 (CORUM) [PMID 11238380, 14559996]; SMARCD3 (CORUM) [PMID 11238380]; SMARCE1 (CORUM) [PMID 11238380, 14559996, 21447565]; SMN1 (CORUM) [PMID 11713266]; SMN2 (CORUM) [PMID 11713266]; SNAI1 (CORUM) [PMID 18347060]; SNRPB (CORUM) [PMID 11713266]; SNRPD1 (CORUM) [PMID 11713266]; SNRPD2 (CORUM) [PMID 11713266]; SNRPD3 (CORUM) [PMID 11713266]; STK38 (CORUM) [PMID 12560496, 15670829]; TUBA1A (CORUM) [PMID 14583623]; TUBB1 (CORUM) [PMID 14583623]; WDR77 (IntAct/CORUM) [PMID 11756452, 12560496, 12972618, 14681455, 15670829, 21081503 and 3 more].